Organism: Homo sapiens
Source: KEA3, mentha library
Content: binding partners from mentha

Interacting proteins (7):
STAT3, NEDD4, EFNB2, NFKB1, PKM, TSPAN3, DUSP21

Kinase: EPHA5 (EPH receptor A5)
